# visceral heterotaxy

Organism: Mus musculus
Source: Alliance of Genome Resources disease annotations
Evidence codes: IEA electronic annotation; TAS traceable author statement

A physical disorder characterized by the abnormal distribution of the major visceral organs within the chest and abdomen.

Associated genes (56):
- b2b1146Clo: implicated, TAS (b2b1146Clo)
- Foxh1 (forkhead box H1): implicated, TAS (Foxh1<b2b2662Clo>)
- b2b1200Clo: implicated, TAS (b2b1200Clo)
- Dnah11 (dynein, axonemal, heavy chain 11): implicated, TAS (Dnah11<b2b2349Clo>); TAS (Dnah11<b2b1279Clo>); TAS (Dnah11<b2b1775Clo>); 4 more
- b2b1700Clo: implicated, TAS (b2b1700Clo)
- b2b1519Clo: implicated, TAS (b2b1519Clo)
- Mmp21 (matrix metallopeptidase 21): implicated, TAS (Mmp21<b2b873Clo>); TAS (Mmp21<b2b2458Clo>)
- Pcsk5 (proprotein convertase subtilisin/kexin type 5): implicated, TAS (Pcsk5<b2b1549Clo>)
- b2b2696Clo: implicated, TAS (b2b2696Clo)
- Ift74 (intraflagellar transport 74): implicated, TAS (Ift74<b2b796Clo>)
- Cfc1 (cryptic, EGF-CFC family member 1): implicated, TAS (Cfc1<b2b970Clo>); TAS (Cfc1<b2b2736.1Clo>) | implicated via orthology, IEA based on CFC1B (Hsa)
- b2b997Clo: implicated, TAS (b2b997Clo)
- Tmem67 (transmembrane protein 67): implicated, TAS (Tmem67<b2b1163.1Clo>); TAS (Tmem67<b2b1291.1Clo>)
- Anks6 (ankyrin repeat and sterile alpha motif domain containing 6): implicated, TAS (Anks6<b2b1801.1Clo>)
- Zic3 (zinc finger protein of the cerebellum 3): implicated, TAS (Zic3<tm1Bca>) PMID:11959836; TAS (Zic3<Bn>) PMID:1018005; TAS (Zic3<Bn>) PMID:16589192; 3 more | implicated via orthology, IEA based on zic3 (Dre)
- Dnaaf3 (dynein, axonemal assembly factor 3): implicated, TAS (Dnaaf3<b2b1739Clo>)
- b2b942Clo: implicated, TAS (b2b942Clo)
- Cplane2 (ciliogenesis and planar polarity effector 2): implicated, TAS (Cplane2<b2b2827Clo>)
- Dnah5 (dynein, axonemal, heavy chain 5): implicated, TAS (Dnah5<b2b601Clo>); TAS (Dnah5<b2b2925Clo>); TAS (Dnah5<b2b1003Clo>); 6 more
- Bicc1 (BicC family RNA binding protein 1): implicated, TAS (Bicc1<b2b222Clo>)
- Cyp2c23 (cytochrome P450, family 2, subfamily c, polypeptide 23): implicated, TAS (b2b386Clo)
- b2b2025Clo: implicated, TAS (b2b2025Clo)
- b2b1801Clo: implicated, TAS (b2b1801Clo)
- Ciroz (ciliated left-right organizer protein containing ZP-N domains): implicated, TAS (Ciroz<b2b1167Clo>); TAS (Ciroz<b2b1167Clo>) PMID:39753129
- Drc1 (dynein regulatory complex subunit 1): implicated, TAS (Drc1<b2b1654Clo>)
- b2b1456Clo: implicated, TAS (b2b1456Clo)
- Phka2 (phosphorylase kinase alpha 2): implicated via orthology, IEA based on phka2 (Dre)
- Acvr2b (activin receptor IIB): implicated, TAS (Acvr2b<tm1Enl>) PMID:9242489 | implicated via orthology, IEA based on ACVR2B (Hsa)
- b2b1291Clo: implicated, TAS (b2b1291Clo)
- b2b2350Clo: implicated, TAS (b2b2350Clo)
- Cfap53 (cilia and flagella associated protein 53): implicated via orthology, IEA based on cfap53 (Dre)
- Odad2 (outer dynein arm docking complex subunit 2): implicated, TAS (Odad2<b2b227.1Clo>); TAS (Odad2<b2b643Clo>)
- b2b1436Clo: implicated, TAS (b2b1436Clo)
- b2b227Clo: implicated, TAS (b2b227Clo)
- b2b1163Clo: implicated, TAS (b2b1163Clo)
- b2b2140Clo: implicated, TAS (b2b2140Clo)
- Ap1b1 (adaptor protein complex AP-1, beta 1 subunit): implicated, TAS (Ap1b1<b2b1660Clo>)
- b2b386.1Clo: implicated, TAS (b2b386.1Clo)
- Megf8 (multiple EGF-like-domains 8): implicated, TAS (Megf8<hlb611>) PMID:18043505; TAS (Megf8<b2b288Clo>)
- Cc2d2a (coiled-coil and C2 domain containing 2A): implicated, TAS (Cc2d2a<b2b1035Clo>)
- Osbpl1a (oxysterol binding protein-like 1A): implicated via orthology, IEA based on osbpl1a (Dre)
- Dnai1 (dynein axonemal intermediate chain 1): implicated, TAS (Dnai1<b2b1526Clo>)
- Dema1 (DPM1 ER membrane anchor 1): implicated, TAS (Dema1<b2b3025Clo>)
- Tafazzin (tafazzin, phospholipid-lysophospholipid transacylase): implicated via orthology, IEA based on tafazzin (Dre)
- Psme4 (proteasome (prosome, macropain) activator subunit 4): implicated, TAS (Psme4<b2b1508Clo>)
- Mtrr (5-methyltetrahydrofolate-homocysteine methyltransferase reductase): implicated via orthology, IEA based on mtrr (Dre)
- Slit2 (slit guidance ligand 2): implicated, TAS (Slit2<b2b1200.1Clo>)
- b2b2696.1Clo: implicated, TAS (b2b2696.1Clo)
- Cep290 (centrosomal protein 290): implicated, TAS (Cep290<b2b1454Clo>); TAS (Cep290<b2b1752Clo>)
- Tbc1d32 (TBC1 domain family, member 32): implicated, TAS (Tbc1d32<b2b2284Clo>)
- Ccdc39 (coiled-coil domain containing 39): implicated, TAS (Ccdc39<b2b1304Clo>); TAS (Ccdc39<b2b1735Clo>); TAS (Ccdc39<b2b2025.1Clo>)
- Cox5a (cytochrome c oxidase subunit 5A): implicated via orthology, IEA based on cox5aa (Dre)
- b2b2736Clo: implicated, TAS (b2b2736Clo)
- Cc2d1a (coiled-coil and C2 domain containing 1A): implicated via orthology, IEA based on cc2d1a (Dre)
- Daw1 (dynein assembly factor with WDR repeat domains 1): implicated, TAS (Daw1<b2b1116Clo>); TAS (Daw1<b2b1584Clo>)
- Rfx3 (regulatory factor X, 3 (influences HLA class II expression)): implicated, TAS (Rfx3<b2b1213Clo>)

Further genes annotated to more specific terms (8):
- Cfap45 (cilia and flagella associated protein 45)
- Cfap52 (cilia and flagella associated protein 52)
- Cirop (ciliated left-right organizer metallopeptidase)
- Dand5 (DAN domain family member 5, BMP antagonist)
- Gdf1 (growth differentiation factor 1)
- Mns1 (meiosis-specific nuclear structural protein 1)
- Nodal (nodal growth differentiation factor)
- Pkd1l1 (polycystic kidney disease 1 like 1)

Identifier: DOID:0050545
Synonyms: asplenia syndrome; asplenia syndromes; asplenia with cardiovascular anomalies; bilateral right-sidedness sequence; heterotaxia; heterotaxia syndrome
Parent terms: is a physical disorder; is a congenital heart disease; is a syndrome; is a splenic disease; is a Multiple Abnormalities
Child terms with annotated genes: visceral heterotaxy 1 (1); visceral heterotaxy 2 (1); visceral heterotaxy 4 (1); right atrial isomerism (4); visceral heterotaxy 5 (2); Visceroatrial Heterotaxy, Autosomal Recessive (9)
